Disease: CHIME syndrome
Species: Xenopus tropicalis
Database: Alliance of Genome Resources disease annotations
Description: A syndrome characterized by colobomas, congenital heart defects, migratory ichthyosiform dermatosis, intellectual disability, and ear anomalies that has material basis in homozygous or compound heterozygous mutation in the PIGL gene on chromosome 17p11.2.
Identifier: DOID:0112152
Synonyms: CHIME; coloboma, congenital heart disease, ichthyosiform dermatosis, impaired intellectual development, and ear anomalies syndrome; coloboma, congenital heart disease, ichthyosiform dermatosis, intellectual disability, and ear anomalies (CHIME) syndrome; coloboma-congenital heart disease-ichthyosiform dermatosis-intellectual disability-ear anomalies syndrome; coloboma, congenital heart disease, ichthyosiform dermatosis, mental retardation, and ear anomalies syndrome; congenital disorder of glycosylation due to PIGL deficiency
Parent terms: is a autosomal recessive disease; is a intellectual disability; is a coloboma; is a congenital heart disease; is a ichthyosis; is a Neurocutaneous Syndromes; is a Conductive Hearing Loss
Evidence codes: IEA electronic annotation

Associated genes (1):
- pigl (phosphatidylinositol glycan anchor biosynthesis class L): implicated via orthology, IEA based on PIGL (Hsa)
